Organism: Homo sapiens
Source: GenCC gene-disease validity submissions

Genes (1):
- SCN1A (sodium voltage-gated channel alpha subunit 1): definitive (autosomal dominant, Ambry Genetics); strong (autosomal dominant, Labcorp Genetics (formerly Invitae)) PMID:17347258 PMID:18930999; definitive (autosomal dominant, G2P) PMID:11359211 PMID:12566275

Disease: generalized epilepsy with febrile seizures plus, type 2
Identifier: MONDO:0011461
